# negative regulation of chondrocyte proliferation

Organism: Macaca mulatta
Source: Gene Ontology annotations
Aspect: biological process
Evidence codes: IEA electronic annotation; ISS sequence or structural similarity

Any process that stops, prevents, or reduces the frequency, rate or extent of the multiplication or reproduction of chondrocytes by cell division, resulting in the expansion of their population. A chondrocyte is a polymorphic cell that forms cartilage.

Genes annotated directly (4):
- BMPR2 (bone morphogenetic protein receptor type 2): involved in, IEA
- SMAD7 (SMAD family member 7): involved in, IEA
- CCN3 (cellular communication network factor 3): involved in, IEA
- BMPR1B (bone morphogenetic protein receptor type 1B): involved in, ISS

Identifier: GO:1902731
Synonyms: down regulation of cartilage cell proliferation; down regulation of chondrocyte cell proliferation; down regulation of chondrocyte proliferation; down-regulation of cartilage cell proliferation; down-regulation of chondrocyte cell proliferation; down-regulation of chondrocyte proliferation
Parent terms: is a negative regulation of cell population proliferation
Regulates: negatively regulates chondrocyte proliferation
